Relations of Homo sapiens RP1L1 in curated interaction databases, through Pathway Commons

RP1L1 interacts with ARL3 (IntAct) [PMID 18588884]; FYN (IntAct) [PMID 17474147]; GRB2 (IntAct) [PMID 17474147]; NCK1 (IntAct) [PMID 17474147]; SOX4 (BioGRID) [PMID 25969425].